Organism: Rattus norvegicus
Source: Rat Genome Database disease ontology annotations
Evidence codes: ISO sequence orthology

Genes annotated directly (1):
- Lcp2 (lymphocyte cytosolic protein 2): ISO from OMIM; ISO from ClinVar PMID:25741868

Disease: immunodeficiency 81
A primary immunodeficiency disease that is characterized by highly variable phenotype that may include both immunodeficiency with recurrent infections, including bacterial and fungal infections, as well as autoimmune features, including autoimmune hemolytic anemia, pancytopenia, thrombocytopenia, and inflammatory bowel disease and that has material basis in homozygous or compound heterozygous mutation in the SLP76 gene on chromosome 5q33.
Identifier: DOID:0061052
Synonyms: IMD81
Parent terms: is a autosomal recessive disease; is a primary immunodeficiency disease
